# BMI1

Organism: Homo sapiens
Source: miEAA, NPInter mature

microRNAs (63):
hsa-miR-103a-2-5p, hsa-miR-106b-3p, hsa-miR-1262, hsa-miR-1279, hsa-miR-1283, hsa-miR-1293, hsa-miR-1302, hsa-miR-187-3p, hsa-miR-193b-3p, hsa-miR-200b-3p, hsa-miR-200c-3p, hsa-miR-203a-3p, hsa-miR-2116-3p, hsa-miR-218-1-3p, hsa-miR-219a-2-3p, hsa-miR-221-3p, hsa-miR-222-3p, hsa-miR-29a-3p, hsa-miR-302b-3p, hsa-miR-302d-3p, hsa-miR-3065-3p, hsa-miR-3144-3p, hsa-miR-3145-3p, hsa-miR-3147, hsa-miR-3151-5p,
hsa-miR-3170, hsa-miR-3191-3p, hsa-miR-329-3p, hsa-miR-330-3p, hsa-miR-33a-3p, hsa-miR-34c-3p, hsa-miR-362-3p, hsa-miR-363-3p, hsa-miR-424-3p, hsa-miR-4259, hsa-miR-4298, hsa-miR-449b-3p, hsa-miR-491-3p, hsa-miR-495-3p, hsa-miR-498-5p, hsa-miR-499a-3p, hsa-miR-541-3p, hsa-miR-548a-3p, hsa-miR-548e-3p, hsa-miR-548f-3p, hsa-miR-548g-3p, hsa-miR-548j-5p, hsa-miR-548k, hsa-miR-548l, hsa-miR-548n,
hsa-miR-548p, hsa-miR-548v, hsa-miR-548w, hsa-miR-559, hsa-miR-590-3p, hsa-miR-608, hsa-miR-625-3p, hsa-miR-630, hsa-miR-636, hsa-miR-654-3p, hsa-miR-664a-3p, hsa-miR-92a-1-5p, hsa-miR-92a-2-5p
